RXRG (Homo sapiens): relations recorded in MSigDB transcription factor motif sets

RXRG has its expression controlled by FOXO4; GFI1; MAZ; MEIS1; MYOD1; PITX2; REPIN1; TCF12; TCF3; TFAP4; UBP1.